Intestinal Polyps
Homo sapiens, Harmonizome dataset HuGE Navigator Gene-Phenotype Associations

A discrete abnormal tissue mass that protrudes into the lumen of the intestine and is attached to the intestinal wall either by a stalk, pedunculus, or a broad base. (Human Phenotype Ontology, HP_0005266)

Set type: phenotype
Association: gene-phenotype associations by automated GWAS curation
Measurement: genetic association by text-mining

Genes (12):
APC, BMPR1A, BRAF, CRP, HDAC3, KRAS, MUTYH, NUDT1, OGG1, PRKN, SMAD4, UGT1A1
